Cell type: Myeloid cell, Peripheral blood, Ovarian Cancer
Species: Homo sapiens
Database: CellMarker 2.0
Cell Ontology: CL:0000763
Papers: Immune profiling and identification of prognostic immune-related risk factors in human ovarian cancer. Oncoimmunology 2019 (PMID 30713791)
Tissue: Peripheral blood
Condition: Ovarian Cancer

Marker genes (1):
- CD33 (CD33 molecule): experiment (PMID 30713791)
